neurohypophyseal hormone activity
Caenorhabditis elegans, Gene Ontology annotations

The action characteristic of a neurohypophyseal hormone, any of a family of structurally and functionally related nonapeptides that are synthesized as part of a larger precursor molecule comprising a signal peptide, the nonapeptide hormone, and a neurophysin.

Identifier: GO:0005185
Synonyms: neurohypophysial hormone activity
Parent terms: is a neuropeptide hormone activity
Aspect: molecular function
Evidence codes: IEA electronic annotation

Genes annotated directly (1):
- ntc-1 (Nematocin): enables, IEA
